Wnt signaling pathway, planar cell polarity pathway (GO:0060071)
Homo sapiens, miEAA, GO Annotations indirect mature

microRNAs (662):
hsa-miR-125a-3p, hsa-miR-4519, hsa-miR-3184-3p, hsa-miR-6074, hsa-miR-3529-3p, hsa-miR-3150b-3p, hsa-miR-630, hsa-miR-4779, hsa-miR-1291, hsa-miR-548au-5p, hsa-miR-6847-3p, hsa-miR-5187-3p, hsa-miR-548ap-5p, hsa-miR-6809-3p, hsa-miR-411-3p, hsa-miR-3936, hsa-miR-204-5p, hsa-miR-1277-5p, hsa-miR-532-3p, hsa-miR-149-3p, hsa-miR-186-5p, hsa-miR-302d-3p, hsa-miR-3667-5p, hsa-miR-548o-5p, hsa-miR-133b,
hsa-miR-103a-3p, hsa-miR-10a-5p, hsa-miR-19a-3p, hsa-miR-377-5p, hsa-miR-548aj-5p, hsa-miR-1910-3p, hsa-miR-130b-5p, hsa-miR-520d-5p, hsa-miR-24-3p, hsa-miR-425-3p, hsa-miR-3156-5p, hsa-miR-548i, hsa-miR-6775-3p, hsa-miR-1-3p, hsa-miR-6842-5p, hsa-miR-548ah-5p, hsa-miR-6883-5p, hsa-miR-302a-3p, hsa-miR-1224-3p, hsa-miR-4668-5p, hsa-miR-3688-5p, hsa-miR-4480, hsa-miR-519d-5p, hsa-miR-4257, hsa-miR-3162-3p,
hsa-miR-6800-3p, hsa-miR-548m, hsa-miR-2278, hsa-miR-122b-3p, hsa-miR-3686, hsa-miR-3924, hsa-miR-6799-5p, hsa-miR-27b-3p, hsa-miR-4306, hsa-miR-1207-3p, hsa-miR-21-3p, hsa-miR-374a-3p, hsa-miR-4689, hsa-miR-4279, hsa-miR-497-5p, hsa-miR-147a, hsa-miR-885-3p, hsa-miR-1245a, hsa-miR-4760-5p, hsa-miR-4313, hsa-miR-141-3p, hsa-miR-26a-5p, hsa-miR-203a-3p, hsa-miR-4648, hsa-miR-4276,
hsa-miR-4728-5p, hsa-miR-548ab, hsa-miR-126-5p, hsa-miR-5587-5p, hsa-miR-1271-3p, hsa-miR-133a-3p, hsa-miR-3973, hsa-miR-6722-3p, hsa-miR-3714, hsa-miR-490-3p, hsa-miR-4517, hsa-miR-6083, hsa-miR-4670-3p, hsa-miR-6848-3p, hsa-miR-6752-3p, hsa-miR-376c-3p, hsa-miR-486-3p, hsa-miR-548z, hsa-miR-8055, hsa-let-7i-5p, hsa-miR-182-5p, hsa-miR-3689a-3p, hsa-miR-4311, hsa-let-7g-5p, hsa-miR-3681-5p,
hsa-miR-8061, hsa-miR-3138, hsa-miR-31-3p, hsa-let-7f-5p, hsa-miR-30e-3p, hsa-miR-324-3p, hsa-miR-30c-1-3p, hsa-miR-4711-3p, hsa-miR-4641, hsa-miR-6756-5p, hsa-miR-548x-3p, hsa-miR-5093, hsa-miR-4455, hsa-miR-203b-3p, hsa-miR-33a-3p, hsa-miR-1468-3p, hsa-let-7e-5p, hsa-miR-146a-5p, hsa-miR-4427, hsa-miR-6752-5p, hsa-miR-1234-3p, hsa-miR-1207-5p, hsa-miR-520e-3p, hsa-miR-574-3p, hsa-miR-8485,
hsa-miR-140-5p, hsa-miR-1233-5p, hsa-miR-93-5p, hsa-miR-6790-3p, hsa-miR-548aq-3p, hsa-miR-519b-3p, hsa-miR-548v, hsa-miR-124-3p, hsa-miR-615-3p, hsa-miR-29a-3p, hsa-miR-22-3p, hsa-miR-4720-3p, hsa-miR-3666, hsa-miR-153-5p, hsa-miR-4452, hsa-miR-7106-5p, hsa-miR-4284, hsa-miR-548x-5p, hsa-miR-5190, hsa-miR-101-5p, hsa-miR-548an, hsa-miR-6763-5p, hsa-miR-2276-5p, hsa-miR-935, hsa-miR-3183,
hsa-miR-4769-5p, hsa-miR-4755-5p, hsa-miR-6843-3p, hsa-miR-301a-3p, hsa-miR-8073, hsa-miR-6747-3p, hsa-miR-4260, hsa-miR-15a-5p, hsa-miR-340-5p, hsa-miR-519a-3p, hsa-miR-520g-3p, hsa-miR-4316, hsa-miR-219a-1-3p, hsa-miR-8062, hsa-miR-4483, hsa-miR-221-3p, hsa-miR-548aq-5p, hsa-miR-369-3p, hsa-miR-5008-5p, hsa-miR-1470, hsa-miR-5186, hsa-miR-548w, hsa-miR-4272, hsa-miR-92b-5p, hsa-miR-7154-5p,
hsa-miR-30b-5p, hsa-miR-887-5p, hsa-miR-4703-5p, hsa-miR-5006-3p, hsa-miR-597-5p, hsa-miR-624-3p, hsa-miR-4649-3p, hsa-miR-2052, hsa-miR-3975, hsa-miR-561-3p, hsa-miR-548bb-3p, hsa-miR-6762-5p, hsa-miR-199a-5p, hsa-miR-6769a-5p, hsa-miR-7113-3p, hsa-miR-424-5p, hsa-miR-214-5p, hsa-miR-542-3p, hsa-miR-98-5p, hsa-miR-30c-2-3p, hsa-miR-4520-2-3p, hsa-miR-4793-3p, hsa-miR-485-5p, hsa-miR-137-3p, hsa-miR-4635,
hsa-miR-3678-3p, hsa-miR-330-3p, hsa-miR-6769b-5p, hsa-miR-548h-5p, hsa-miR-144-3p, hsa-miR-378a-3p, hsa-miR-3689c, hsa-miR-302b-3p, hsa-miR-215-5p, hsa-miR-6771-3p, hsa-miR-219a-2-3p, hsa-miR-194-5p, hsa-miR-3622b-5p, hsa-miR-363-5p, hsa-miR-106b-5p, hsa-miR-4687-3p, hsa-miR-302e, hsa-miR-548ac, hsa-miR-891b, hsa-miR-4654, hsa-miR-664b-3p, hsa-miR-483-5p, hsa-miR-548y, hsa-miR-652-3p, hsa-miR-629-3p,
hsa-miR-2467-5p, hsa-miR-6845-5p, hsa-miR-4495, hsa-miR-525-3p, hsa-miR-1343-5p, hsa-miR-6825-5p, hsa-miR-4678, hsa-miR-92a-2-5p, hsa-miR-548h-3p, hsa-miR-323a-5p, hsa-miR-6788-5p, hsa-miR-16-1-3p, hsa-miR-4789-3p, hsa-miR-31-5p, hsa-miR-183-3p, hsa-miR-130a-3p, hsa-miR-6830-5p, hsa-miR-6755-5p, hsa-miR-487b-3p, hsa-miR-650, hsa-miR-3914, hsa-miR-378a-5p, hsa-miR-6858-5p, hsa-miR-586, hsa-miR-487a-5p,
hsa-miR-200b-5p, hsa-miR-192-5p, hsa-miR-888-5p, hsa-miR-548aw, hsa-miR-320c, hsa-miR-4722-3p, hsa-miR-451b, hsa-miR-4468, hsa-miR-331-3p, hsa-miR-5692c, hsa-miR-765, hsa-miR-524-5p, hsa-miR-1247-5p, hsa-miR-222-3p, hsa-miR-545-3p, hsa-miR-20b-5p, hsa-miR-1827, hsa-miR-6733-3p, hsa-miR-548aj-3p, hsa-miR-3150a-3p, hsa-miR-6856-5p, hsa-miR-335-5p, hsa-miR-603, hsa-miR-769-3p, hsa-miR-202-3p,
hsa-miR-600, hsa-miR-491-5p, hsa-miR-4295, hsa-miR-1273h-5p, hsa-miR-4646-3p, hsa-miR-6884-5p, hsa-miR-550a-5p, hsa-miR-520h, hsa-miR-548j-5p, hsa-miR-221-5p, hsa-miR-5692a, hsa-miR-3130-3p, hsa-miR-421, hsa-miR-608, hsa-miR-548a-5p, hsa-miR-2054, hsa-miR-572, hsa-miR-6134, hsa-miR-10a-3p, hsa-miR-665, hsa-miR-7107-5p, hsa-miR-6808-5p, hsa-miR-520a-3p, hsa-miR-6872-3p, hsa-miR-644a,
hsa-miR-4784, hsa-miR-1252-3p, hsa-miR-4799-5p, hsa-miR-6124, hsa-miR-6869-5p, hsa-miR-122-5p, hsa-miR-7110-5p, hsa-miR-3919, hsa-miR-3692-5p, hsa-miR-190a-3p, hsa-miR-200b-3p, hsa-miR-891a-3p, hsa-miR-571, hsa-miR-6513-3p, hsa-miR-30b-3p, hsa-miR-1910-5p, hsa-miR-3613-3p, hsa-miR-7150, hsa-miR-578, hsa-miR-6516-5p, hsa-miR-125b-5p, hsa-miR-6816-3p, hsa-miR-2117, hsa-miR-1227-5p, hsa-miR-19b-3p,
hsa-miR-6883-3p, hsa-miR-4465, hsa-miR-5011-5p, hsa-miR-6780a-5p, hsa-miR-186-3p, hsa-miR-1304-3p, hsa-miR-8064, hsa-miR-4723-3p, hsa-miR-29c-3p, hsa-miR-185-5p, hsa-miR-581, hsa-miR-6782-3p, hsa-miR-4753-5p, hsa-miR-6789-3p, hsa-miR-548b-5p, hsa-miR-3156-3p, hsa-miR-2110, hsa-miR-6805-5p, hsa-miR-21-5p, hsa-miR-4760-3p, hsa-let-7d-5p, hsa-miR-4456, hsa-miR-548j-3p, hsa-miR-5572, hsa-miR-6847-5p,
hsa-miR-6799-3p, hsa-miR-4680-3p, hsa-miR-4668-3p, hsa-miR-6511a-5p, hsa-miR-324-5p, hsa-miR-6811-3p, hsa-miR-7159-5p, hsa-miR-20a-3p, hsa-miR-30c-5p, hsa-miR-29b-3p, hsa-miR-5583-3p, hsa-miR-335-3p, hsa-miR-320a-3p, hsa-miR-329-3p, hsa-miR-3147, hsa-miR-4446-5p, hsa-miR-4446-3p, hsa-miR-5002-3p, hsa-miR-548g-5p, hsa-miR-5700, hsa-miR-548as-5p, hsa-miR-1294, hsa-miR-136-5p, hsa-miR-450a-1-3p, hsa-miR-3691-3p,
hsa-miR-548ar-5p, hsa-miR-5195-3p, hsa-miR-136-3p, hsa-miR-6810-3p, hsa-miR-7110-3p, hsa-miR-548ae-3p, hsa-miR-3658, hsa-miR-5580-3p, hsa-miR-373-3p, hsa-miR-4469, hsa-miR-4741, hsa-miR-4529-5p, hsa-miR-4736, hsa-miR-744-5p, hsa-miR-520c-3p, hsa-miR-374c-5p, hsa-miR-4458, hsa-miR-515-5p, hsa-miR-362-3p, hsa-miR-6508-3p, hsa-miR-654-5p, hsa-miR-3646, hsa-miR-1247-3p, hsa-let-7c-3p, hsa-miR-2467-3p,
hsa-miR-4454, hsa-miR-1293, hsa-miR-146b-5p, hsa-miR-764, hsa-miR-224-5p, hsa-miR-6785-5p, hsa-miR-4732-3p, hsa-miR-6780b-3p, hsa-miR-6086, hsa-miR-30e-5p, hsa-miR-519c-3p, hsa-miR-579-3p, hsa-miR-301b-3p, hsa-miR-548c-3p, hsa-miR-1178-5p, hsa-miR-6732-3p, hsa-miR-592, hsa-miR-5692b, hsa-miR-128-2-5p, hsa-miR-6857-5p, hsa-miR-145-5p, hsa-miR-382-5p, hsa-miR-548d-5p, hsa-miR-4640-5p, hsa-miR-618,
hsa-miR-548ak, hsa-miR-6727-3p, hsa-miR-551b-5p, hsa-miR-6750-5p, hsa-miR-4704-3p, hsa-miR-454-3p, hsa-miR-885-5p, hsa-miR-4762-3p, hsa-miR-504-3p, hsa-miR-374b-5p, hsa-miR-548am-3p, hsa-miR-5693, hsa-miR-655-5p, hsa-miR-16-5p, hsa-miR-627-3p, hsa-miR-548ad-5p, hsa-miR-5695, hsa-miR-484, hsa-miR-4726-5p, hsa-miR-6768-3p, hsa-miR-4712-5p, hsa-miR-3173-5p, hsa-miR-5094, hsa-miR-3618, hsa-let-7a-5p,
hsa-let-7b-5p, hsa-miR-4325, hsa-miR-1909-3p, hsa-miR-4686, hsa-miR-8059, hsa-miR-548f-5p, hsa-miR-6881-5p, hsa-miR-934, hsa-miR-4663, hsa-miR-2113, hsa-miR-500a-5p, hsa-miR-651-3p, hsa-miR-431-5p, hsa-miR-4291, hsa-miR-3175, hsa-miR-1297, hsa-miR-128-1-5p, hsa-miR-130b-3p, hsa-miR-6818-5p, hsa-miR-4664-5p, hsa-miR-6849-5p, hsa-miR-3187-3p, hsa-miR-3941, hsa-miR-4520-3p, hsa-miR-101-3p,
hsa-miR-6071, hsa-miR-32-3p, hsa-miR-455-3p, hsa-miR-6769b-3p, hsa-miR-548c-5p, hsa-miR-142-3p, hsa-miR-381-3p, hsa-miR-5697, hsa-miR-10b-5p, hsa-miR-2114-5p, hsa-miR-524-3p, hsa-miR-504-5p, hsa-miR-501-5p, hsa-miR-379-3p, hsa-miR-874-5p, hsa-miR-2115-3p, hsa-miR-3612, hsa-miR-300, hsa-miR-7856-5p, hsa-miR-576-5p, hsa-miR-6822-5p, hsa-miR-154-5p, hsa-miR-4471, hsa-miR-3689b-3p, hsa-miR-133a-5p,
hsa-miR-548ae-5p, hsa-miR-30d-5p, hsa-miR-4721, hsa-miR-17-5p, hsa-miR-450a-2-3p, hsa-miR-6504-3p, hsa-miR-6792-3p, hsa-miR-6747-5p, hsa-miR-92b-3p, hsa-miR-519e-5p, hsa-miR-4666a-3p, hsa-miR-3913-5p, hsa-miR-342-5p, hsa-miR-6499-3p, hsa-miR-375-3p, hsa-miR-372-3p, hsa-miR-6892-3p, hsa-miR-583, hsa-miR-5582-3p, hsa-miR-744-3p, hsa-miR-6758-5p, hsa-miR-4724-5p, hsa-miR-4753-3p, hsa-miR-610, hsa-miR-361-3p,
hsa-miR-487b-5p, hsa-miR-30a-5p, hsa-miR-107, hsa-miR-570-3p, hsa-miR-4763-3p, hsa-miR-93-3p, hsa-miR-3937, hsa-miR-6778-5p, hsa-miR-548bb-5p, hsa-miR-548ah-3p, hsa-miR-4725-5p, hsa-miR-32-5p, hsa-miR-4301, hsa-miR-1276, hsa-miR-7111-3p, hsa-miR-92a-3p, hsa-miR-3127-3p, hsa-miR-6766-5p, hsa-miR-6793-3p, hsa-miR-6821-3p, hsa-miR-218-5p, hsa-miR-7161-3p, hsa-miR-216a-5p, hsa-miR-3180-5p, hsa-miR-516a-3p,
hsa-miR-212-3p, hsa-miR-7160-5p, hsa-miR-4425, hsa-miR-4496, hsa-miR-6758-3p, hsa-miR-6838-3p, hsa-miR-3911, hsa-miR-3188, hsa-miR-4677-3p, hsa-miR-5089-3p, hsa-miR-670-3p, hsa-miR-550b-2-5p, hsa-let-7c-5p, hsa-miR-526b-5p, hsa-miR-939-5p, hsa-miR-155-5p, hsa-miR-6826-5p, hsa-miR-154-3p, hsa-miR-6838-5p, hsa-miR-6831-3p, hsa-miR-17-3p, hsa-miR-6779-5p, hsa-miR-541-3p, hsa-miR-548ay-5p, hsa-miR-5696,
hsa-miR-142-5p, hsa-miR-6801-3p, hsa-miR-302c-3p, hsa-miR-6891-3p, hsa-miR-488-5p, hsa-miR-642a-5p, hsa-miR-205-3p, hsa-miR-4667-3p, hsa-miR-6500-3p, hsa-miR-374a-5p, hsa-miR-6892-5p, hsa-miR-505-3p, hsa-miR-3942-5p, hsa-miR-361-5p, hsa-miR-219b-3p, hsa-miR-6072, hsa-miR-6732-5p, hsa-miR-8060, hsa-miR-655-3p, hsa-miR-4756-3p, hsa-miR-4691-5p, hsa-miR-6806-5p, hsa-miR-8079, hsa-miR-132-3p, hsa-miR-503-5p,
hsa-miR-873-5p, hsa-miR-365b-3p, hsa-miR-6877-5p, hsa-miR-6513-5p, hsa-miR-3122, hsa-miR-1238-3p, hsa-miR-550a-3-5p, hsa-miR-548d-3p, hsa-miR-483-3p, hsa-miR-2355-5p, hsa-miR-30d-3p, hsa-miR-200c-3p, hsa-miR-6514-3p, hsa-miR-548am-5p, hsa-miR-365a-3p, hsa-miR-559, hsa-miR-582-5p, hsa-miR-4307, hsa-miR-6509-5p, hsa-miR-342-3p, hsa-miR-511-5p, hsa-miR-8081, hsa-miR-3609, hsa-miR-4795-3p, hsa-miR-30a-3p,
hsa-miR-26b-5p, hsa-miR-4475, hsa-miR-5010-3p, hsa-miR-770-5p, hsa-miR-6780a-3p, hsa-miR-520b-3p, hsa-miR-1250-3p, hsa-miR-6810-5p, hsa-miR-331-5p, hsa-miR-195-5p, hsa-miR-6893-5p, hsa-miR-4722-5p, hsa-miR-607, hsa-miR-339-5p, hsa-miR-6721-5p, hsa-miR-940, hsa-miR-4506, hsa-miR-4733-5p, hsa-miR-520d-3p, hsa-miR-3934-5p, hsa-miR-4644, hsa-miR-15b-5p, hsa-miR-4675, hsa-miR-4500, hsa-miR-7155-3p,
hsa-miR-664a-3p, hsa-miR-5585-3p, hsa-miR-6745, hsa-miR-3614-5p, hsa-miR-3665, hsa-miR-6756-3p, hsa-miR-3654, hsa-miR-1228-3p, hsa-miR-6807-5p, hsa-miR-4680-5p, hsa-miR-577, hsa-miR-187-5p
